Organism: Drosophila melanogaster
Source: GTRD 18.06
Method: at least one ChIP-seq meta-cluster of the factor in the promoter, -1000 to +100 bp from the transcription start site

Bound genes (1113):
sls, SCOT, dco, tyn, Grx5, TfIIA-S, brm, CG4743, CG1309, FBgn0266452, PolD2, mtd, asRNA:CR43470, CG8004, NK7.1, lilli, Golgin97, Cnep1r2, CG14762, AANATL7, CG8067, CG3358, CG15111, EloB, CG4098,
CG10947, Sec61alpha, Daxx, Brf, CG10600, org-1, PIG-L, unc-5, tRNA:Tyr-GTA-1-8, peng, CG1907, CG42837, Ttc19, Ip6k, Gmppa, Phs, CG8360, CG6511, CG34417, CG4586, CG7694, Uba2, crp, Jwa, PGRP-LB,
Rpp20, corolla, Z600, CG5098, CG4860, HSPC300, CG42381, tRNA:Tyr-GTA-1-7, Tapdelta, CG15387, RpL7, CG10338, sea, Pex11ab, Idh3g, CG8490, CG14711, ver, muskelin, phr6-4, POSH, PIG-F, l(2)gd1, SNF4Agamma, moody,
CG8531, Rdh1, Tsp5D, Csl4, Ttc1, SkpA, SCCRO3, FBgn0037010, CG8320, CG32767, Neb-cGP, CG14207, brwl, Gart, Dph1, CG17646, Ac78C, CG3961, Muted, CG8132, Bap60, CG3587, imd, CG6833, CG42380,
Atet, GluProRS, Gapdh2, Patsas, SLIRP2, Faf2, EMC6, tRNA:His-GTG-1-2, CG5439, CG42260, CG18428, Lipt1, lncRNA:CR44895, CG8188, Zaf1, CG18549, CG4829, CG3434, nord, kibra, Sptr, Cdc16, CG4593, CG7639, lncRNA:CR31840,
CG6928, CG32243, Hsc70-5, lncRNA:CR32660, Try29F, Oatp30B, CG10383, Doa, orb, apt, Mal-A5, CG7484, Sox14, CG1812, asRNA:CR45999, mtSSB, Deaf1, RpL11, Adk2, CG14352, Stt3A, Vps33B, fkh, ced-6, Ubi-p63E,
Elp5, Sfmbt, PIG-M, Adck1, Polr2F, Epg5, Cht11, CG33695, lncRNA:CR44498, CenG1A, CG14645, CG3857, CG13631, CG17726, prage, CG6785, Fibp, Rad60, bbg, CG2930, CG13896, pyx, PIG-U, gro, alpha-Catr,
snoRNA:Psi18S-1295, GIIIspla2, CG31789, Gprk2, mRpL4, CG4297, Dic1, tral, CG13887, Tsp42El, CG10747, Rlip, Trmt6, RpS21, Lectin-galC1, Als2, CG11247, mRpS2, CG31368, CG9641, cnn, Ssl1, app, bowl, elm,
CG17129, CG13016, ttv, lncRNA:CR43650, alphaCOP, mars, Keap1, CG10286, Irbp18, elav, CG32573, by, GCS2beta, ush, larp, Hrd3, asRNA:CR45827, CG5757, CG7810, nxf4, Kank, CG10628, Dlc90F, yps, CG11309,
fray, osp, CG1774, asRNA:CR45281, CG45064, snoRNA:Me28S-A982a, Dus3, CG5554, SsRbeta, CG9184, CG8034, amrt, CG43736, Regnase-1, tutl, CG4707, Nelf-E, SLC5A11, Bulli, CG10237, CG5953, CG33170, Smyd3, lncRNA:CR43716, lncRNA:CR43144,
sw, CG13901, RpLP0, Dus2, Dys, CG34038, CAH3, yin, CG2993, Ent2, CG10555, ArgRS, tefu, CG34056, garz, RpL28, Mrm2, Lon, papi, Snap29, asRNA:CR44390, Hacl, Tusp, CtsB, Apoltp,
Nhe3, FBgn0032361, lncRNA:CR42794, RhoBTB, CG32808, whd, Ptpa, lncRNA:CR43126, Msp300, Ugalt, CG3902, CG13921, CG17982, tacc, lncRNA:CR44503, Tak1, FBgn0259704, snoRNA:Me28S-A2113, puml, Nelf-A, zf30C, PTPMT1, CG9815, CG11964, mRpL23,
CG34126, Nup37, Shc, Nopp140, Eogt, CG10602, CG4199, ZnT63C, Mnat9, CG5611, E(var)3-9, CG10077, Hem, CG31886, Hmu, CG11975, MESR4, lncRNA:CR31044, APP-BP1, barc, jagn, CG14818, MICU3, CG32022, ph-d,
CG14968, pod1, hdm, Hakai, E23, RpL18A, Cdk4, lncRNA:CR43704, CG12299, sp3, Rpn5, CG44286, Best1, CG14434, CG11089, Msr-110, Top1, CG7379, SerRS, CG8841, Reps, CG1635, chn, snoRNA:Or-CD11a, lncRNA:CR43626,
CG14671, Setx, Ptpmeg2, CG4658, spidey, FBgn0259234, CG42379, mir-4981, fsd, Sdb, HBS1, Ing5, CG3437, chif, P58IPK, Hmt4-20, Nacalpha, Rsbp15, CG9004, rdog, scaRNA:MeU1b-A234, lncRNA:CR44867, CG42724, Elp6, RpL37-1,
oxt, CG7806, CG4497, CG6962, snoRNA:Me28S-A774b, Karybeta3, eIF1, lin-52, NC2alpha, CG4338, CG42268, CG5846, CG45101, Vinc, CG33229, Srg3, Mkp, CG3337, pre-mod(mdg4)-E, AMPdeam, FBgn0266441, FBgn0265191, Dp1, lig, CG13807,
snoRNA:U49:66Db, jigr1, CG17977, Atf3, usp, CG4572, CG34213, tRNA:Trp-CCA-2-2, CG32137, r2d2, ds, Fhos, Ykt6, CG13390, IleRS, scat, alien, FucTB, snoRNA:Me28S-G3255a, lncRNA:CR44366, Ctl2, His2Av, CG4049, Asph, ND-51,
Gga, InR, mRpS10, Ndfip, Tpst, Slu7, Atg17, CG1647, Mppe, bbx, RpS20, CG13919, Mtch, PNPase, CG32100, dlg1, Aptx, CG17896, CG30122, snoRNA:Me28S-G2173, eIF2Bbeta, pigs, Ras85D, E(z), Pgk,
D19B, CG7841, wrd, Nf-YA, Hpf1, Tob, ASPP, SNRPG, Ripalpha, CG1785, GstE13, CG12643, Art3, Arl1, Nup98-96, Ire1, lncRNA:CR45650, CG7943, JMJD6, eEF1gamma, sut1, CG34348, psq, CG3165, CG1275,
CG10068, PIG-Q, Reph, RpS28b, rgn, ThrRS, Pal1, SA1, CG14965, mAcon1, wgn, CngA, CG11357, mthl5, snoRNA:Psi28S-2444, Grip71, GatA, senju, CG4313, Rnp4F, Ric, CG2656, CG7950, CG3032, CG8187,
magu, lncRNA:CR46258, MFS18, lncRNA:CR45291, Herp, tRNA:His-GTG-1-3, HmgZ, ctp, ball, RabGGTa, caly, Cyp6u1, gish, RpS25, RhoGEF2, RhoGAP71E, CG17271, Mtl, Fkbp14, CG4766, pre-mod(mdg4)-Y, Svil, CG2698, CG3009, lncRNA:CR44222,
Rpp14a, cm, Sry-delta, CG4440, blw, RhoGAP19D, CG13392, CG8788, mir-375, CG1354, CG10413, NimC4, CG7130, msi, ND-MWFE, psidin, HemK2, Gs2, Snapin, Coa8, spri, mbc, numb, CIA30, mRpS23,
mrt, Vha36-1, CG9356, Acn, aay, CG8578, CG7656, CG42671, CG32590, CG15701, CG7556, loj, pbl, Pgant3, CG8249, CG11857, Poxm, Pgm1, Taf4, lncRNA:CR45168, Cyt-b5, NAT1, RhoGAP93B, CG6225, cer,
CR42875, CG12096, DUBAI, Ctf4, CG1943, ninaG, Ide, FBgn0259705, Kmn2, CG31855, CG33465, Hmbs, Tcs5, cact, Klc, CG32075, mxc, sloth2, lncRNA:CR44966, Nepl20, mus301, CG2614, sgll, CG12929, CG31431,
lncRNA:CR44339, CG10467, Ipk2, CG43346, CG17294, MED30, CG9471, l(2)k09913, Vha100-2, mRpL24, CG9743, CG1888, lncRNA:flam, CG43345, cold, CG1620, Tbcd, CG32085, RpS14b, CG15237, CG13097, nrv1, mrj, CG15141, px,
l(2)k01209, CG11151, yem, CG17778, Vha16-5, Uhg4, Nubp2, CG12024, Hsc70-4, Fbxl4, Hexo2, CheA56a, Lmpt, Mapmodulin, CG3638, Coq7, brun, CG32115, SMC2, RasGAP1, CG3744, Pdss2, Nuak, snoRNA:Psi28S-1232, pre-mod(mdg4)-X,
CG7737, PAPLA1, pico, htk, scaRNA:MeU5-C46, Coq4, Polr2J, CG4042, Fur1, lncRNA:CR45668, CG5131, lncRNA:CR44700, Dp, CG8135, CG7183, snoRNA:Or-aca5, CG33116, Neurl4, CG3552, RpL30, Reg-5, spas, asRNA:CR44892, ReepA, Rtel1,
nebu, svr, U2af50, CG45065, MICAL-like, twz, CR15345, spn-A, CG33792, Idh3b, pre-mod(mdg4)-W, CG14882, CG4887, lncRNA:CR45643, CG9948, lace, Ac13E, Lamtor3, ed, P5cr, lncRNA:CR45345, Liprin-beta, CG34140, Charon, dsd,
Ino80, TTLL12, CG6966, Mer, FBgn0086031, FBgn0026370, Sbat, fs(1)h, CG12025, Ufsp1, FBgn0259700, PIG-A, Miro, polo, frc, Chro, cpo, CG4820, sm, CG31145, ND-B17, lncRNA:CR44651, scny, RluA-1, CG15118,
Mic26-27, CG33932, CG10804, ND-ASHI, l(3)05822, sick, CG4496, Vps36, Toll-7, CG32176, Aef1, Mad, tty, sti, RpS4, deltaCOP, Pex16, rdx, RpS26, Sesn, RpS16, CG2211, asRNA:CR44382, Dsp1, RpL31,
RpL22, CG1142, Polr2B, sds22, pck, tank, tmod, RanGAP, ITP, fws, CG4558, CG1792, TppII, tun, Sans, Gcn5, Syx4, Eip75B, dod, Karl, TRAM, Rev1, snoRNA:Or-CD11b, chas, hpo,
conv, Snx3, Pyroxd1, Kap3, snoRNA:U49:66Da, CG11076, bves, IntS9, ATPsynE, snoRNA:Psi28S-1175a, CstF64, HPS1, Ada3, EloA, CG1827, MED27, CG10984, Bgb, sdk, Nepl19, Kah, CG5916, lncRNA:CR45693, Fem-1, Flo2,
Vha55, Ciao1, Larp7, CG14636, Boot, par-6, mRpL41, RpS27, CG13018, CG12194, Hat1, lncRNA:CR44723, CG9662, spoon, Rs1, CG31224, dnc, CG8353, mir-2491, Rlb1, asRNA:CR43257, CG15771, Rbsn-5, CG7988, CG9921,
MFS10, CG31381, Bet3, lncRNA:CR44149, CG7071, Helz, Tango2, Alg3, l(1)G0320, Pax, tth, Ldh, rdgC, Hex-A, eIF6, snoRNA:Psi28S-2562, CG32856, shep, pre-mod(mdg4)-V, Ubc6, CG1607, Ercc1, ebi, CG30373, eIF3c,
CG43658, Tmem18, CG10479, Traf6, CG15120, CG2004, Cyt-c1L, pre-mod(mdg4)-AE, swa, lncRNA:CR42862, Pdp, Pdrg1, CG30411, CG43293, aru, pds5, Vps50, Mettl2, Inx7, PHDP, Samuel, RpL32, fliI, FBgn0035416, FBgn0028336,
Trp1, CG10147, Obp99b, sloth1, SdhA, Gdi, CG42512, CG3625, Gas41, Rbf2, lncRNA:CR33218, CG10802, OtopLa, for, CG42360, CG7992, RhoGAP16F, Polr2H, Hsp83, Ufc1, amon, CG18622, CG11248, prod, Chchd2,
Prx6a, sol, CG42361, pre-mod(mdg4)-U, Atpalpha, chb, Ubr3, CG2811, P5CDh1, Fsn, CG18661, X11L, Naus, CG42353, CG7099, CG8389, Rab3GAP1, SuUR, CG16787, asRNA:CR45908, CG2611, RpL34b, Ns2, CG13933, alc,
CG11267, bigmax, sbm, CAP, RpL14, Cp190, Mkk4, CBP, Xe7, MED16, Krn, Pi3K21B, eIF4EHP, pre-mod(mdg4)-C, PAN3, CG9399, IntS6, Phyhd1, mlt, RpS5a, lute, DEF8, Cnx99A, Or9a, CkIalpha,
eEF1alpha1, Pkc98E, CG15011, CG13994, CG7453, ACOX1, BBIP1, CG42747, CG11679, CG14100, mir-9378, Unr, dup, pdgy, CG10274, AP-1sigma, CG2608, RpL17, Dci, CG7536, Cds, jar, CG10898, CG32276, mir-282,
CG8892, RpL24, Hs2st, Rtnl1, cmet, RpL23A, lncRNA:CR45888, asRNA:CR11538, l(3)L1231, mthl1, Rme-8, Pde6, Drat, pkaap, Rab39, snoRNA:Or-CD11c, Afti, tRNA:Gln-TTG-2-1, da, CG9776, skd, CG2321, asRNA:CR44512, CG9498, CG33298,
CG44838, Nup160, lncRNA:CR43963, Fbw5, CG4294, asRNA:CR45928, CG8419, Sptz, Acsf2, RhoGDI, sgg, CG12106, Mur2B, Hsp27, AP-2alpha, CG8079, Pop2, goe, CG2246, l(3)psg2, Chd1, RpL26, FBgn0260441, FBgn0265180, Tina-1,
lncRNA:CR44810, lncRNA:CR45321, CG3253, snoRNA:Me28S-A774a, CG18128, Sc2, CG11170, slv, CG46311, CG3163, Tnpo-SR, CG1523, CG7632, ph-p, COX6B, CG3788, PKD, CG13501, CG43295, CG18809, CG3104, Mon1, ben, pre-mod(mdg4)-AD, Bem46,
Setd3, CG3919, CG7668, CG7785, CG9147, CG31174, CG2006, Rcd4, dpr14, pre-mod(mdg4)-AB, CG7601, Src64B, CG7148, Srp14, bcd, CG5254, 140up, CG6927, bin3, Pex13, CG17834, CG8036, out, CG8372, asRNA:CR46005,
MED4, CG17260, CCHa1-R, cana, Dpit47, sau, sbb, Hr96, MED15, CG8206, stwl, CHMP2B, CG11723, ND-24, CG31808, snoRNA:Psi28S-2949, CG8306, CG12316, Act5C, Pex14, bgcn, NTPase, betaggt-I, Atat, CG33169,
CG11050, melt, RpS10b, ATPsynbeta, CG32982, or, CG4686, CG10165, snoRNA:Psi28S-3327a, RabGGTb, CG15784, CG12935, CG14610

Factor: pum (pumilio)
